Organism: Homo sapiens
Source: ChEA3, ARCHS4 co-expression library
Content: the 300 genes whose expression follows the factor's most closely across public RNA-seq samples

Co-expressed genes (300):
TLR4, TLR8, USP25, CTSS, NCF2, TRAPPC10, AQP9, LRRK2, NAMPT, RPL12P9, CYBB, LYN, DYRK1A, TLR1, MRPL51P2, RNGTTP1, DDX60L, METTL21AP1, NIBAN1, MXD1, MCL1, SMCHD1, TLR2, FGL2, RPL18AP2,
CD300E, HCK, CLEC7A, SLC6A6P1, MNDA, PTPRJ, CCR1, SSH2, SLC6A6, PICALM, KRTAP19-8, OGFRL1, RNF19B, FPR2, KRTAP20-1, IGF2R, NLRC4, SLC5A3, IL6R, IQGAP1, MPEG1, KRTAP22-1, RASSF2, CLEC4E, PLXNC1,
PPP1R2P2, DOCK2, LIPN, CLEC12A, CR1, LILRB2, VNN2, ACSL1, KDM7A, SOD2, ATP13A3, IRAK3, PDXK, KRTAP19-11P, FGR, EMILIN2, ADGRE3, PILRA, MX2, TMEM154, ADGRE2, SIGLEC9, TLR6, CYCSP41, CHST15,
DMXL2, RBPMSLP, GCA, DOCK8, FCN1, MORC3, PTAFR, IGSF6, TNFRSF1B, CLEC4D, SORL1, TFEC, C5AR1, DENND5A, IFNGR2, FDX1P2, LYST, KRTAP27-1, SPATA20P1, KRTAP22-2, KRTAP20-4, PLEKHO2, LCP1, ADGRE1, NUMB,
ATP11B, KRTAP8-2P, PTGS2, LILRB3, ARAP1, KRTAP6-1, NOTCH2, NCOA4, OSBPL8, KRTAP13-6P, TNFRSF10C, RNF169, PELI1, DENND3, PLEK, APOBEC3A, PIK3AP1, PARP14, DPYD, IL1B, ITGAX, P2RY13, FBXW11P1, FCGR2C, TREM1,
PTPRC, IL17RA, JAK2, CXCL8, PIK3R5, SLC43A2, GLT1D1, CFLAR, ELF4, TSPEAR, SLC12A6, CCR5, CFP, KRTAP19-6, LILRA1, TRANK1, STX11, SRGN, ITGB2, USP15, TET2, CASP1, IL1A, CMTM6, IFNAR1,
EVI2B, ZNRF2, TRIM25, PLBD1, SP1, NAMPTP1, SMCR8, DPRXP5, TUT7, KRTAP21-2, SIRPB1, LCP2, DOCK11, CHODL, PCNX1, APOL6, AMPD3, FOSL2, RP2, CYTH4, SLC25A15P4, MYO1F, BCL2A1, RASSF3, HSF2BP,
RNF149, STK10, HK3, SNX18, MTND6P21, N4BP1, AHR, KRTAP20-2, SLC7A7, MED13L, USP12, ZNF299P, EPB41, LHFPL2, MYO9B, WIPF1, EHBP1L1, MEGF9, PCBP2P1, CD300LB, IL10RA, SIGLEC5, RPS20P1, SIRPB2, LRRC25,
LILRA6, THEMIS2, SLC7A11, MEFV, NADK, TXNIP, PPP1R18, EPSTI1, SAMD9L, ALOX5, SIGLEC14, MGAM, FYB1, KCNE2, TCP10L, SMAP2, MAP3K1, CXCR2, GK, VASP, JAML, PLAUR, SETX, TLN1, XPO6,
FCGR3B, GLIPR1, LYZ, MAP3K2, LAPTM5, SLC25A37, KRTAP19-7, ARHGAP30, ITGAM, CLEC5A, NFAM1, ADCY7, ETS2, CD274, GMIP, NOD2, SERPINB2, ACTR3, WDR26, FPR1, TRIP12, FMNL1, SOCS3, AOAH, MAP3K3,
HCLS1, ACOD1, ERBIN, ACAP2, APAF1, SNX19P1, GPCPD1, SYK, PSAP, PTPRE, ZBTB34, ANTXR2, IL1RN, LILRB1, ATP6V1B2, DYSF, RESF1, CPPED1, LITAF, MTMR3, TNIP1, SLC15A3, NAIP, NIN, HCAR2,
AP5B1, ARRB2, SPOPL, KCNE3, HCAR3, TBXAS1, IL6, TET3, KLF13, OSCAR, FCGR3A, IRAK2, CD93, DSCR8, KRTAP20-3, CCRL2, SSR4P1, FNDC3B, CASP4, MAP3K5, RNF144B, CD68, RNF6P1, SLAMF7, CD53

Transcription factor: BACH1 (BTB domain and CNC homolog 1)
